Organism: Homo sapiens
Source: DisGeNET, all sources
Class: Sign or Symptom

Score 0.1 to 0.3 (8):
BIN1 DNM2 IFRD1 MYF6 RYR1 DYSF TRAK1 MTMR14

Disease: Muscle fibrillation
UMLS: C0231531
